regulation of smooth muscle contraction (GO:0006940)
Caenorhabditis elegans, WormEnrichr library GO Biological Process AutoRIF

Set type: genes linked to the term through PubMed papers that mention both

Genes (19):
- cyk-1 (WAPL domain-containing protein)
- cyk-4 (Rac GTPase-activating protein 1)
- emr-1 (Emerin homolog 1)
- F46C5.9 (WD_REPEATS_REGION domain-containing protein)
- fem-2 (Protein phosphatase fem-2)
- itr-1 (Inositol 1,4,5-trisphosphate receptor itr-1)
- lem-2 (LEM protein 2)
- let-502 (Rho-associated protein kinase let-502)
- max-2 (Serine/threonine-protein kinase max-2;non-specific serine/threonine protein kinase)
- mel-11 (cGMP-dependent protein kinase interacting domain-containing protein)
- mlc-4 (Myosin regulatory light chain)
- mup-2 (Troponin T)
- nmy-2 (Myosin-11)
- pak-1 (Serine/threonine-protein kinase pak-1)
- pat-10 (EF-hand domain-containing protein)
- rga-2 (Rho GTPase-activating protein 20)
- rhgf-2 (DH domain-containing protein)
- rho-1 (Ras-like GTP-binding protein rhoA)
- unc-87 (Protein unc-87)
